phospholipid biosynthetic process (GO:0008654)
Caenorhabditis elegans, WormEnrichr library GO Biological Process AutoRIF

Set type: genes linked to the term through PubMed papers that mention both

Genes (44):
aak-2 acl-7 acs-2 acs-4 ads-1 age-1 anoh-1 arf-1 arf-6 ced-1 ced-2 ced-3 ced-5 ced-7 ced-8 daf-16 daf-2 daf-7 ehbp-1 far-1 fard-1 fasn-1 flcn-1 fzo-1 grl-21
lst-4 mdt-28 mtm-1 nhr-1 nhr-25 piki-1 pod-2 ptr-24 rab-10 rab-35 rab-5 rme-4 sbp-1 scav-3 set-16 ssu-1 tbc-10 ttr-11 unc-38
